Organism: Danio rerio
Source: ZFIN single-gene phenotypes, by affected structure or process
Aspect: biological process

Genes whose perturbation gives this phenotype (3):
- cct8 (chaperonin containing TCP1, subunit 8 (theta)): (decreased occurrence) cct8<mn30Gt/+> ZDB-PUB-091101-19
- chrna1 (cholinergic receptor nicotinic alpha 1 subunit): (decreased occurrence) chrna1<b107/+> ZDB-PUB-091101-19
- gabbr1b (gamma-aminobutyric acid type B receptor subunit 1b): (decreased occurrence) gabbr1b<mn31Gt/+> ZDB-PUB-091101-19; (decreased occurrence) gabbr1b<mn31Gt/mn31Gt> ZDB-PUB-091101-19

Phenotype: behavioral response to nicotine
Any process that results in a change in the behavior of an organism as a result of a nicotine stimulus.
Identifier: GO:0035095
Synonyms: behavioural response to nicotine
Parent terms: is a adult behavior; part of response to nicotine
